Gene set: PGI1
Species: Saccharomyces cerevisiae
Database: YeastEnrichr library PPI Hubs BioGRID 2018
Set type: interaction partners of the named gene

Genes (56):
- SSA1 (Hsp70 family ATPase SSA1)
- ABF2 (DNA-binding protein ABF2)
- CBC2 (nuclear cap-binding protein subunit CBC2)
- PAT1 (deadenylation-dependent mRNA-decapping factor PAT1)
- SNQ2 (ATP-binding cassette transporter SNQ2)
- HMT1 (protein-arginine omega-N methyltransferase HMT1)
- UBP13 (ubiquitin-specific protease UBP13)
- SAM50 (SAM complex subunit SAM50)
- RLP7 (Rlp7p)
- ECM5 (Ecm5p)
- UBC
- VID30 (glucose-induced degradation complex subunit VID30)
- SAP4 (Sap4p)
- GAA1 (GPI-anchor transamidase subunit GAA1)
- RMP1 (Rmp1p)
- MLP2 (Mlp2p)
- VAM6 (Vam6p)
- COA3 (Coa3p)
- HSP104 (chaperone ATPase HSP104)
- UBP3 (mRNA-binding ubiquitin-specific protease UBP3)
- PUF3 (mRNA-binding protein PUF3)
- SSA2 (Hsp70 family chaperone SSA2)
- APL4 (AP-1 complex subunit gamma)
- SSB1 (Hsp70 family ATPase SSB1)
- SUP35 (translation termination factor GTPase eRF3)
- VID24 (glucose-induced degradation complex subunit VID24)
- TOM1 (E3 ubiquitin-protein ligase TOM1)
- SPO12 (Spo12p)
- DED1 (DEAD-box ATP-dependent RNA helicase DED1)
- SKP1 (SCF ubiquitin ligase subunit SKP1)
- RPT5 (proteasome regulatory particle base subunit RPT5)
- RVB2 (RuvB family ATP-dependent DNA helicase reptin)
- DHH1 (DExD/H-box ATP-dependent RNA helicase DHH1)
- TMA108 (Tma108p)
- PGI1 (glucose-6-phosphate isomerase)
- CPT2
- BFR1 (Bfr1p)
- ESP1 (separase)
- BRE5 (Bre5p)
- RVB1 (RuvB family ATP-dependent DNA helicase pontin)
- SSB2 (Hsp70 family ATPase SSB2)
- SSE1 (adenyl-nucleotide exchange factor SSE1)
- SBP1 (Sbp1p)
- RSP5 (NEDD4 family E3 ubiquitin-protein ligase)
- SQSTM1
- TMA46 (translation machinery-associated protein TMA46)
- RPN10 (proteasome regulatory particle base subunit RPN10)
- SEC1 (Sec1p)
- RPN11 (proteasome regulatory particle lid subunit RPN11)
- SAW1 (DNA-binding protein SAW1)
- VPH1 (H(+)-transporting V0 sector ATPase subunit a)
- ACT1 (actin)
- RPS3 (40S ribosomal protein uS3 RPS3)
- CMR1 (Cmr1p)
- RPL7A (60S ribosomal protein uL30 RPL7A)
- RPN1 (proteasome regulatory particle base subunit RPN1)
